GDP-fucose import into Golgi lumen
Dictyostelium discoideum, Gene Ontology annotations

The directed movement of GDP-fucose into the Golgi lumen. GDP-fucose is a substance composed of fucose in glycosidic linkage with guanosine diphosphate.

Identifier: GO:0036085
Synonyms: GDP-fucose import into Golgi; GDP-fucose transport across Golgi membrane; GDP-fucose transport into Golgi lumen
Parent terms: is a GDP-fucose transmembrane transport; is a cytosol to Golgi apparatus transport
Aspect: biological process
Evidence codes: IBA biological aspect of ancestor; ISS sequence or structural similarity

Genes annotated directly (1):
- DDB_G0277007 (hypothetical protein): involved in, ISS; IBA
